Gene list: superficial stratum of r4BL
Species: Mus musculus (genes given as human orthologs)
Database: Harmonizome dataset Allen Brain Atlas Adult Mouse Brain Tissue Gene Expression Profiles
Set type: tissue
Association: gene-tissue associations by differential expression of gene across tissues
Measurement: gene expression by in situ hybridization

High expression (738):
HSF2BP MOGS TSC2 SLC7A2 CIDEA ZNF790 SGCA KCNH6 RBM46 ERICH1 ASPRV1 TPD52L3 MVB12B EXOC2 ICAM4 KCTD15 PWWP2B BRIX1 NEUROG1 WDR41 ZNF800 SAMD3 ABCD1 KAT2B SACK1B
GET3 LRRC14B CDCP2 PRRT4 FKBP11 TRAF1 SPMIP9 NUBP1 KATNIP BTF3L4 ASB12 CYB5D1 GPR143 MAP3K13 OR51I1 GABRP BUD23 C19orf81 RGL2 TGM1 TATDN1 ZSCAN21 TTLL9 DLGAP5 LSM4
NUDT7 ATPSCKMT TOPBP1 ZFAND2A FAABTP DHDH ZNF335 GPAA1 MPV17L2 FES LENG1 RASSF6 UPF3B LDHC TPGS1 MUC6 GMNN POPDC3 NSUN2 TMIGD1 PRAM1 RAB8A ZBTB25 YTHDF3 CLPB
STC1 GDAP2 ADAMDEC1 TNFSF14 STAT2 P2RY2 SFTPD WDR5B COL14A1 TBC1D21 NFATC2 SYT15 TOB2 MPST PEX16 G2E3 GZMH DIS3 WWC2 MRPL12 LYSMD1 KDM2B DNAJC15 TBC1D2 SAMD11
GALK1 ARL14EPL LRBA ITPRIPL1 POMT1 CBLIF ZMAT5 ARHGEF18 PPL GSDME LMO1 BANK1 MAP3K11 ATP10B ARMCX2 FLNC TRIM47 GFRA4 UPK3BL1 FARSA ARRDC3 GRAP RUBCN AP4B1 BPIFB6
ZNF296 RAB3IL1 PRR14L CUEDC2 PPP1R3G TTN TUBB2A CFAP221 PARP3 MAP1A PAPLN FAT1 RNF113A GFI1 MPLKIP ADAM9 S100A14 OR52B4 MARCHF1 HOXD9 KCNQ4 AGMAT FGD6 RABEPK CPNE1
DDX51 RAP1GAP2 RPRD2 EIF1AX LRRIQ4 PRELID3B PPP4R1 VWA8 DHRS3 TMEM80 ZDHHC19 SDR39U1 LETMD1 STYXL1 OR7C1 AQP9 TRAPPC2 USP25 STK31 TSEN2 MON1B REG3A MME BPGM KIAA1614
CPT1B IL33R MTIF3 SLC4A9 NAV1 ZNF48 SOWAHD SLC7A6 IL17RB AKAP10 TSKS RPA2 HSD3B2 GNGT2 SLX4IP NDUFB4 B3GALT4 RNASEH2A KLHL24 MRPS35 ADGRG7 KRT13 NDUFAB1 ACER2 CA1
SLC7A10 MRPL51 ERP27 VAX2 SMG9 ACOXL PDCD11 AGPS G0S2 HSD17B2 MAK16 ADAMTSL5 MSL2 GTF2F2 TSLIG3C ZGRF1 NINJ2 CPLX4 EHMT2 SLC9A1 ALKBH4 ETFBKMT RARS1 NEK5 TAF6L
FN3K GSDMD ITPRIP LOC390937 SPDYA TMEM229A MRPS22 ACSM5 HMG20B PHLDA2 ZFP30 FOXR2 ZCCHC2 DNAJB8 POU2AF2 HSPB2 ARID5B CEP290 RPL37 TIGD3 COPE PPP1R14A SLC34A1 SIAH3 SCP2
ZDHHC3 SLC25A45 MTRR INA PFN2 DNAI7 MAPK8IP2 TIMM9 MNAT1 LRFN3 EID3 TRIM54 GOLT1A CCDC198 ADAMTSL3 MMP1 DNAAF11 LBH WDR76 TEX26 VAC14 ATP5PF COX16 SORCS3 DHX34
ALS2CL EIF5B ABCC12 P2RX3 CBR1 TMEM273 CRYGD TMPRSS5 RCAN2 SPTY2D1 FLT4 COQ10B DUS1L XIRP2 LIPM YBX2 MACROD1 LY6G6D PRMT2IP UFSP2 ACE2 COQ7 MRAP2 CCL3L3 RRP12
TRAPPC1 FBP1 NTMT1 CAPRIN1 SLC19A3 USP6NL NDUFB9 MATN3 TNK2 BORA CDC5L GLRA4 CMC1 CASP14 TALDO1 ITGB4 NR1D2 YTHDF2 RAB4B TIMM10B B3GNT7 QTRT2 GTF3C5 ZCRB1 LRP3
DPAGT1 CD48 SMURF1 CD200R1 PIAS4 PFN3 FASTK CDV3 UFD1 CRYGN PLS1 GRM8 DNAJC24 SNX20 UBQLNL KCNA10 PRMT3 MIEN1 RANBP17 PPA1 SALL4 CISD2 CDK15 WDR75 PAIP2B
TMEM147 FNDC10 ZZEF1 CDAN1 CASP8 TMEM219 TBC1D31 ZNF750 TRIM39 GSTM3 NOL6 LOXL3 NR6A1 PNPLA2 STK11IP EDF1 ODF4 TEPSIN CCR9 FAM228A CD302 OSBPL6 ARRDC5 SHISAL2B RAB7B
BLMH BCL7B CNN1 CCDC8 TMEM120A ZNF511 GNAT1 VEZF1 GSTM4 TMEM207 RELB STEAP4 DTYMK POLE3 SNTB2 SNX8 GRHPR AEN RXRB RGS6 SART3 EMILIN3 HSD17B13 TMEM53 CASR
SOCS5 TJAP1 XKR6 OPN1LW VSIG10L SEC11C RNASE4 LYPLA1 OMA1 TUT4 FTSJ1 MZT2A MRPS21 CDCA7 FHL5 SERPINA12 DBX1 LMO2 SEMA7A AGAP1 MSLN TMUB1 STIM1 CEP250 HFE
YWHAZ IGSF3 RHOG HYCC1 DYNLT1 CYCS P2RY10 GNMT CEP41 PLIN4 WDR46 PGLYRP2 EID2 PGR TSFM UBA1 TRNT1 TTC36 SEBOX TFB1M C11orf52 OLFML2B DDIAS MOCS3 ACTC1
TNNI3 OAS1 C1QTNF5 NOP9 SURF2 PAPPA C1R ARRDC1 CYP1A2 DVL2 IMMP2L MMP13 KRT25 TCF15 WIPI1 CPLX1 SP7 COX10 MIA2 MRPL39 CDX2 CDHR3 PNKP LLPH MFAP5
STX6 PROKR2 SYNJ2 MAPK6 NFASC ASB1 DCAF15 GLIS1 SMAD7 CD22 MTRES1 KCNRG SPSB2 GRP COLEC10 RABGEF1 SLC2A8 SIGMAR1 NEFH RETSAT IL7 MAT1A CDK2AP1 TMEM231 RDH14
NUTF2 CPN2 BPIFA2 BPI CCDC85B SNU13 GPSM1 SDHD ENTPD7 GXYLT1 HMOX1 SIRT5 CCRL2 GTF2A1L FPGS ZC3H11D CLTA NDUFB7 LGI2 TMEM50B METTL14 SMU1 ANGEL2 CARNS1 NDUFV2
C10orf88 THOP1 GCGR NDUFS6 SERPINB1 NUAK1 ZNF263 FAM199X IKBKB EFEMP2 DPPA4 C8orf33 KCNJ14 CLUH SLC38A2 EIF6 CCDC93 FAM89B ZNF169 EMILIN2 OCEL1 UCKL1 INO80D CYP2U1 CDYL2
CREM HES6 MS4A5 LIPF SHC4 ENOX2 CCDC22 ACSL6 S100A4 KCNJ1 GJA3 ORC1 VSX1 MMP19 UAP1 PDGFB PARD3B SYK CPSF2 SLC45A3 PHF1 CDC42EP1 SMAD2 IFT172 ATXN7L2
ZNF518A CTSB SLC29A2 THEM5 MRPL45 TAS2R4 MAB21L1 MRPL20 SLC6A9 DHPS MRPS9 CNTN6 MTO1 TAOK3 REN PRSS23 PCYT2 TUBB4A QDPR DET1 LIG3 METRNL ANKRD11 DNAH8 APOH
BCAT1 GALR2 ADAMTS7 STAP1 CLEC4A LARP7 FAM13C MAP1B CGNL1 RFC1 KLHL15 SH3BP1 ERICH6B UBLCP1 CADM4 NME6 CYP4F8 CUL4A SEZ6L2 VILL BHLHA9 LRRC61 ATP1B3 BCL2L13 TMEM125
SH2B2 LUC7L NME1 NPFFR2 ZNF2 CKM THRSP TXNDC9 UNC119 ATP6V1H WDR86 RPTN ANO4 CPD DMAP1 MSANTD3 PTGES3 GHITM DBP CCDC81 HIGD1A ADAT2 PFDN2 PTDSS2 VIRMA
PCYOX1L LRRN4CL KLF11 AZGP1 WEE2 TRIB3 RUNDC1 NCBP3 OSBP ETAA1 NGDN GUCD1 ISG15 ARMH3 ANK1 MFAP3L S100A16 UBE2M BBLN RBM18 SSPN KLK7 NEUROD4 EIF4E2 KASH5
STAMBPL1 ADAT1 TMEM14C ATP5MJ MANSC4 ARHGEF10 BFAR NDUFB10 ITGA3 COX17 LZTS2 REEP5 MOB1B SLC25A42 EXOC3L1 GPN3 GLTP ZWILCH RAB13 PIK3C2B PIPOX KLHDC9 TMEM143 CRPPA OAZ2
EFR3A FLVCR2 VWA5B1 MARCHF2 VEGFB TMCO6 CMC2 PHF23 ENO3 MROH6 ATXN10 ARHGAP35 TMEM174 GLE1 LRPPRC SLC2A5 APLP1 SLC36A1 EFR3B UBR7 TMEM150B EHD1 IL12B SUFU LYPLA2
CCDC116 ZMPSTE24 DTWD2 AP3S2 ADAMTS4 TMEM71 BLVRA SPAG9 ZFP1 IP6K3 ABCA3 N4BP3 RPS6KB1

Low expression (723):
SH2D6, CD53, FXYD3, PCDHGA3, FSHR, ADAMTSL1, GALNT15, SH2D7, ALOX12, C1QTNF9B, AP1S3, TCEANC, MRO, CSTF3, MPP7, FOXC1, NHLRC2, ADGRD1, SNAI3, NPAS2, SMAGP, OR2T6, ADAM32, OSR2, STAG3,
RNF169, DDX6, KAT2A, PREX2, TMEM217, ALG3, SPHK2, PRPF38B, KL, SLC39A1, SERPINA7, CNOT8, LAMC2, SAR1A, KCTD20, DCLRE1A, GPR20, NRROS, CHCHD4, KLF6, MAP3K19, SNX33, SLC46A2, TSLIG2, DTL,
ERBIN, SPG21, FLVCR1, ZNF865, GOLGA2, PGK2, CIMIP4, OR1B1, MIXL1, MAN1C1, TMEM263, AWAT1, OR1Q1, SYCP1, SEMA4C, SNX31, CLMN, CYLD, STUM, NPFF, SFXN3, RNF41, CDC6, ADAMTS20, NEB,
ARMC2, NDP, RNH1, SYT16, SEMA3G, DUS4L, HPCAL4, UCHL5, EGLN1, AK7, ARGLU1, DZIP3, NCCRP1, PRDM14, PALM3, TVP23B, ID2, UHRF2, RAB3D, LOC102288414, ACTL9, SCML4, C12orf57, STRA13, ITCH,
NRARP, PPY, PTCRA, GAS2L3, GPR33, NEUROG2, FAP, INS, FBXL19, ALOX12B, EPHA2, PBX2, PSME1, KDM2A, INCENP, RECQL4, PSMD8, SELENON, RPRM, FAM124A, PTPRA, LIAT1, TMEM139, SP2, GTF3C4,
HFM1, HNRNPF, COG3, DDOST, ADAP2, KCTD14, CXCR1, PPIL6, SRSF11, DEUP1, SEC14L3, RFX6, KPTN, AJAP1, OTOR, LMTK3, TERB1, CBR4, SLCO2A1, CYP4F2, PSME3IP1, PRSS57, MRGPRX4, GNB4, SLCO6A1,
LTBP1, ACKR2, NPNT, GNRHR, PDX1, SUCO, PIBF1, L3MBTL3, NT5M, REG1B, VRK1, GABRG3, GPR35, DXO, ZBTB37, OTUB2, OPN3, SEPTIN5, RALGAPB, DYDC2, CSNK2A2, SASH3, SLC9A4, ARSB, KDM6A,
PGC, RYBP, SHOX2, SNRNP40, FER1L5, PAQR6, SERP2, IL17RE, MARVELD1, FAM53C, C12orf60, RNF215, CPNE7, CCDC117, MSX1, KHSRP, SEC24D, PLEKHA4, PRKG2, ARMC10, COL4A1, STON2, CLTRN, INTS15, KCTD12,
ZNF641, LZIC, FGF13, CEP95, ANKRD34A, SREK1, DNAH1, MMD, MERTK, RGS12, FSTL4, GPR132, QSOX2, IL5RA, ESR2, KYNU, PDCD4, METTL3, NKPD1, SLC25A44, GAS2L1, TRIO, ARHGEF25, DNTTIP1, MRPL40,
JADE2, ZC4H2, SUPT5H, TEX28, TBC1D1, CCDC138, ABCC4, F13A1, FAM110D, ZNF551, LYG2, IRF5, TLNRD1, CDH12, SKA1, DENND4C, THEMIS, SP3, CLK4, TMEM82, MTRF1L, NWD2, SGIP1, SSR4, CBFB,
SEPTIN1, TRIM40, SRARP, MC3R, TMPRSS11E, NUMBL, UNC5D, AS3MT, IGF2R, BRD2, KREMEN1, TICAM1, PPP1R3B, NOC4L, LYPD5, BOC, FAM174A, L3HYPDH, PEX2, ATXN7L1, FKTN, FEM1B, C8orf76, AP3B1, MEIOC,
GPR3, FAM167A, RAB12, GIPR, SYNPO, COG4, TMEM237, BARX2, RASAL3, DAO, ZKSCAN1, PARD3, GABRB1, MRPL11, SIX5, OR6A2, FMN1, DAGLA, VPS33A, CFAP157, GARNL3, RCVRN, RBM7, HIPK2, HYOU1,
KCTD21, FJX1, AMPD1, EIF5A, HPSE2, HPS1, CHST11, TOLLIP, TFAM, GHDC, CDK5RAP3, CLEC4G, RBBP4, PAQR3, NOP58, CLCN1, RPRD1A, TCFL5, NMRAL1, OR5J2, TLE4, DCTN4, ZSWIM8, STAT4, TOR3A,
SAFB, ZNF786, CPNE2, ACVR2B, MAN1B1, KCNF1, AMELY, YTHDC1, CDHR1, BARHL2, TPM3, HDGFL2, CFP, PIGM, SRSF7, NLGN3, ZFP28, FILIP1L, SIL1, BIN3, ADNP, CFAP97, ALDH6A1, WSB2, HYKK,
GIGYF1, EFCAB6, NT5DC3, SHC2, ATP13A1, WASHC4, HENMT1, PPP1R3D, SESN2, TSNAX, HS1BP3, CDCA8, SMPD3, HARBI1, PHF3, C12orf56, SNX30, COG7, ADCY5, KCNN3, IPO5, KXD1, ANXA1, TAF6, H2AC15,
ZDHHC14, LCMT2, ZMYM3, FITM1, SLC22A16, HEG1, C16orf96, ZDHHC16, ISM1, ARHGAP32, ECM2, FLRT3, RS1, CCDC177, ACVR1B, ATF5, RAB28, NLRP2, GRIA1, SH3GL1, ZNF496, PPP1R12A, TRIM11, ZNF585A, GALC,
PGBD1, OPHN1, FCGBP, PLEKHA5, UGT2A3, CYRIA, UTP25, DIDO1, SH3BP5, OTUD4, MEAF6, PDZRN4, ZNF445, AP3D1, PNMA2, RTTN, POU5F2, C11orf96, RAD51C, SNRNP200, IFT88, RB1, LMBRD2, SEC16A, NUS1,
ALDH4A1, CCDC90B, ADORA2B, DERL3, ADAM18, NLN, PDSS1, SETX, PRKX, OSGEP, IZUMO1R, MGST2, MMS19, ACSS1, NEO1, GBX1, PPP1R11, HSPA2, KMT2C, EPHA3, GPRIN1, UBA2, SSPOP, TJP1, DRC9,
SRSF6, MTHFD2L, PMCH, SH3BP2, SERAC1, PTPN5, CNTNAP3, SS18, CFAP53, HGS, NAP1L3, YPEL1, H2BC17, R3HDM4, NCBP2, SH3RF1, KRT18, NMU, SLC36A2, PPP3CC, TRIM14, DNMBP, RAI14, TBX10, TDO2,
PEAR1, NTN4, PALMD, SLCO2B1, DRD1, CAMK1, CRMP1, CTSG, RGN, H2BC18, NHEJ1, UTP18, ADAMTS18, ZC3H11A, MTCH1, ZMYND8, SNX10, MAP3K5, BBX, FXYD7, TMEM177, SETD3, MBD2, CEL, TEX44,
CEPT1, PHACTR2, SLC71A2, PPP4R3B, CYTL1, TMTC3, SNAI2, HIC1, URM1, AP3M2, RGMA, TRUB2, PNN, TRPV1, CLP1, FGD5, MRPL27, PUM2, ACTRT3, MIER2, C4orf46, ZNF622, DHTKD1, LIN7A, SLC1A3,
SRI, DLG5, ZIC5, RCN1, PDE7B, ZNF579, POF1B, DHX40, AQP2, GRIP1, JPT2, FAM229B, AMN1, DPY19L3, MAN2B2, NKTR, PEX11A, BRCC3, TBATA, FOXF2, LAG3, ZNF182, KRTAP13-2, GLCE, CTDSP2,
EMC10, MPHOSPH10, CENPO, KIAA0319, RUSF1, SMURF2, RWDD3, ANKS1B, ARPC5, CHRAC1, HECTD4, GOLPH3L, LARGE1, SENP1, NET1, PCMTD2, XRRA1, WFIKKN1, NCOA3, SPAM1, SAMD5, COLGALT1, RPGR, FBXO42, FSD2,
PTPDC1, GPR50, RER1, SACK1C, GCFC2, ARK2C, ABRAXAS1, CYBB, S100A8, NSL1, MYEF2, AIMP1, ALKBH8, GFER, GNA12, WIZ, ANAPC16, RUNX1, KMT5B, COMMD3-BMI1, NACC1, PRR14, SUSD5, DNM1, SNRPD1,
CYP2C18, LAMP3, SH3RF3, CYYR1, ACP3, LURAP1, B4GALT4, EMC2, RIPK2, DNAH2, RIPOR2, OR4K2, CPSF1, SUMO2, AGL, MRRF, RIN1, SLC25A21, ANKRD52, GLMN, ARL4A, SETDB1, AMT, CPSF6, CTRB2,
MET, PIWIL4, TBC1D7, ASIC3, ARHGAP26, C11orf58, GM2A, ACMSD, SNTA1, DBX2, CAP2, ZNF668, PEX26, HOXB1, LY86, PRSS58, SPAG16, FUCA1, KLF13, UBE2B, SGMS2, TP53I11, CACNB1, DNAH9, STOX2,
PCDHGB4, METTL8, EPHA6, ARMC12, LYPD4, ITGBL1, GARIN1B, MYH13, CEBPD, AGAP2, CPS1, MYO9B, CRYL1, MMP12, HNRNPC, LFNG, HUS1, TTPAL, HELZ, DCAF11, KIF15, CCDC63, UNC80, FKBP10, C8G,
GBE1, PAWR, KCNG3, DACT1, GRB2, VGLL3, APBB1IP, STARD8, FAM181B, FBXL3, UBTF, FBXL16, GREM2, CIMAP1A, ANAPC7, USP29, ABTB1, SELPLG, CD300LD, VRTN, ZBTB35, C5orf34, FLNA, HSPBP1, TBX4,
GNAI2, SPAG8, GNG12, WDCP, TNFRSF18, SSB, GDF10, SLC39A6, PKNOX2, ATP2B1, INTS14, TET2, KAT7, CNST, PEX7, DNTTIP2, CD300LB, CASP7, GNG10, CELF3, PCSK2, PTPRC, ZBTB2
